Disease: Siddiqi syndrome
Species: Homo sapiens
Database: Rat Genome Database disease ontology annotations
Description: A lipid storage disease that is characterized by global developmental delay, early-onset progressive sensorineural hearing impairment, regression of motor skills, dystonia, poor overall growth, and low body mass index and that has material basis in homozygous or compound heterozygous mutation in the FITM2 gene on chromosome 20q13.
Identifier: DOID:0081273
Synonyms: deafness, dystonia, developmental delay, and poor growth; FITM2-RELATED CONDITION; SIDDIS
Parent terms: is a dystonia; is a Growth Disorders; is a Developmental Disabilities; is a Deafness; is a lipid storage disease
Evidence codes: IAGP association of genotype and phenotype

Genes annotated directly (1):
- FITM2 (fat storage inducing transmembrane protein 2): IAGP from ClinVar; IAGP from OMIM; IAGP from ClinVar PMID:25741868
